resistance to zinc
Schizosaccharomyces pombe, PomBase single-locus phenotype annotations

An increased chemical resistance phenotype observed in the vegetative growth phase of the life cycle in which cells grow in the presence of a higher concentration of zinc ions than normal.

Identifier: FYPO:0002589
Synonyms: resistance to zinc during vegetative growth; resistance to zinc ion; resistance to zinc ions; resistant to zinc
Parent terms: is a increased resistance to chemical during vegetative growth

Genes whose perturbation gives this phenotype (1):
- mnr2 (vacuolar CorA family magnesium ion transmembrane transporter Mnr2): mnr2-GA1 (amino_acid_mutation, Not assayed or wild type, cell growth assay) PMID:16444015
